Organism: Homo sapiens
Source: Gene Ontology annotations
Aspect: biological process
Evidence codes: IDA direct assay; IEA electronic annotation; ISS sequence or structural similarity

Genes annotated directly (4):
- GDNF (glial cell derived neurotrophic factor): involved in, IEA
- PAX8 (paired box 8): involved in, ISS; IEA
- LIF (LIF interleukin 6 family cytokine): involved in, IDA PMID:20624457
- PAX2 (paired box 2): involved in, ISS

GO term: positive regulation of mesenchymal to epithelial transition involved in metanephros morphogenesis
Any process that increases the rate, frequency or extent of the transition where a mesenchymal cell establishes apical/basolateral polarity, forms intercellular adhesive junctions, synthesizes basement membrane components and becomes an epithelial cell that will contribute to the shaping of the metanephros.
Identifier: GO:0072108
Parent terms: is a regulation of mesenchymal to epithelial transition involved in metanephros morphogenesis; is a positive regulation of epithelial cell differentiation; is a positive regulation of morphogenesis of an epithelium
Regulates: positively regulates mesenchymal to epithelial transition involved in metanephros morphogenesis
